Gene set: term
Organism: Homo sapiens
Source: Harmonizome dataset GeneRIF Biological Term Annotations
Set type: biological term
Association: gene-biological term associations from literature-supported statements describing functions of genes
Measurement: association by literature curation

Genes (299):
ABCC1, TFF3, CCR5, SLC40A1, HPS3, TLR1, DDAH1, ACE, FST, TNFRSF14, CCL5, TRPC6, PSEN1, BSG, TTR, RAP1A, F3, SLC19A1, MMP9, TFRC, OXT, MTNR1A, LTBR, SH3PXD2A, HAS1,
NOS3, FBLN5, HPS4, PTGS1, NFKB1, KCNK3, SLC1A5, CCL4, OXTR, ATP2B2, UNG, BAG1, BTC, FPGS, TNFRSF6B, EGF, SULT2A1, STAT3, SFTPA1, HYOU1, IL1RN, TRPV6, TGFBR3, NKX2-1, HBEGF,
IL13, SLC37A4, EML1, TWIST2, GNB3, EDN1, SERPINB5, AQP9, TRPC4, FGFR3, INHA, SBK2, GSTT1, RUNX1, RUNX2, ATP1B1, S100B, NAMPT, ACKR3, SLC46A1, TIMP2, BPI, PHKG2, ALX3, ICAM1,
TDO2, TFF1, TTPA, CEACAM5, ATP2B3, PPARA, PTX3, NPPB, MUC1, CHRM3, CASP8, AQP1, MMP2, AMH, ABCB1, IGF1, PAPPA, CXCL1, CASP1, ITGAD, MAPK14, CXCL8, NOTCH1, KRT6A, AGER,
VCAM1, STK24, RPTOR, GGH, GJA1, MKI67, VIM, PPARG, MIF, TRPC3, ADIPOQ, ESR1, DSG2, HAMP, GCG, CD36, FAS, SLC22A1, COL7A1, NGFR, CGB5, PTGER3, HAS2, ABCD2, MMP1,
NRG1, SFTPB, PKD2, IGF2, CALCA, KCNE1, CRHR1, MIR210, KRT5, MASP2, BDNF, LCN2, ENG, ABCC2, NELFCD, ATP2B4, RXRA, CHRM1, CD44, BAX, FABP3, TLR4, TNFRSF1B, MAGED4B, GDNF,
NDP, CRP, DTX3L, IL6, RELA, SPINK1, CXCR2, KRAS, TNC, INSR, INHBA, TNF, ERBB2, GGT1, MIR222, IL1B, TM4SF1, IL18, BCL2, GPBAR1, PGRMC1, CD276, INS, HLA-DPB1, CHRM2,
DCC, EPO, HFE, APOBEC3G, PLA2G7, HMOX1, G6PC1, MAPK1, IGHE, KDM5C, TRPC1, INHBC, HIF1A, KRT19, TOP2A, DNM1, ADRB2, IL10, FOLR1, DIO3, PLAUR, CCND3, EPAS1, VEGFA, FBXW7,
LRP1, ERBB4, SEC14L2, PTGFR, NOS1, NEAT1, TLR2, ERVW-1, ASPH, KLF4, PRKACA, FLT1, CCL20, PTGS2, STAT6, TIMP1, TGM2, SCGB1A1, PGF, HLA-G, LTA, LEP, KCNQ4, LEPR, PGR,
FABP1, ATP2B1, NLRP3, SNCA, CCN2, MTNR1B, ADAM17, FGF23, NOS2, TREM1, COL6A2, BMP15, RYR1, SLC5A5, IFNA1, SLC14A2, SFTPA2, CPS1, MMP3, NR3C1, SLC38A4, MIR147B, KDR, FLOT1, H19,
PLAC1, FABP4, CDKN1C, TG, EGFR, ESR2, CYP27B1, SLC38A1, HSD11B2, ANG, FASLG, ABCC8, IGF2R, TAC3, ADAM12, FOXP3, IGFBP1, CD274, SLC9A3, FLOT2, CDKN1B, MS4A1, SLC23A2, HMGCR, TNFSF14,
APP, PCNA, HSPB1, SLC7A11, IL2RA, SERPINA12, PLAT, LNPEP, ABCA3, AGTR2, CFTR, INHBB, TRPV5, HMGB1, FCER2, RARRES2, KLK3, BDKRB2, PROC, DEFB4A, CGA, NTRK2, RORA, IL1A
